Gene list: Abnormal Mesoderm Development MP:0001680
Species: Mus musculus
Database: Enrichr library MGI Mammalian Phenotype Level 4 2024
Set type: genes associated with a phenotype
Resource: http://www.informatics.jax.org/

Genes (61):
- Acvr1 (activin A receptor, type 1)
- Afdn (afadin, adherens junction formation factor)
- Amn (amnionless)
- Aph1a (aph1 homolog A, gamma secretase subunit)
- Bmp4 (bone morphogenetic protein 4)
- Chd1 (chromodomain helicase DNA binding protein 1)
- Chrd (chordin)
- Crb2 (crumbs family member 2)
- Cripto (cripto, EGF-CFC family member)
- Cstf2 (cleavage stimulation factor, 3' pre-RNA subunit 2)
- Ctnnb1 (catenin beta 1)
- Dad1 (defender against cell death 1)
- Drap1 (DR1 associated protein 1)
- Ecsit (ECSIT signalling integrator)
- Epb41l5 (erythrocyte membrane protein band 4.1 like 5)
- Exoc4 (exocyst complex component 4)
- Fgf8 (fibroblast growth factor 8)
- Fgfr1 (fibroblast growth factor receptor 1)
- Fn1 (fibronectin 1)
- Gdf3 (growth differentiation factor 3)
- Hand1 (heart and neural crest derivatives expressed 1)
- Kat2a (K(lysine) acetyltransferase 2A)
- Kif3a (kinesin family member 3A)
- Mesp1 (mesoderm posterior 1)
- Mesp2 (mesoderm posterior 2)
- Mtch2 (mitochondrial carrier 2)
- Nckap1 (NCK-associated protein 1)
- Nodal (nodal growth differentiation factor)
- Nr5a2 (nuclear receptor subfamily 5, group A, member 2)
- Otx2 (orthodenticle homeobox 2)
- Palb2 (partner and localizer of BRCA2)
- Pitx2 (paired-like homeodomain transcription factor 2)
- Poglut1 (protein O-glucosyltransferase 1)
- Prkci (protein kinase C, iota)
- Ptk2 (PTK2 protein tyrosine kinase 2)
- Rangap1 (RAN GTPase activating protein 1)
- Rdh10 (retinol dehydrogenase 10 (all-trans))
- Rnf2 (ring finger protein 2)
- Slc31a1 (solute carrier family 31, member 1)
- Smad1 (SMAD family member 1)
- Smad4 (SMAD family member 4)
- Smad5 (SMAD family member 5)
- Snai1 (snail family zinc finger 1)
- Strip1 (striatin interacting protein 1)
- Supt20 (SPT20 SAGA complex component)
- T (brachyury, T-box transcription factor T)
- Tbx6 (T-box 6)
- Tfap2c (transcription factor AP-2, gamma)
- THUMPD3-AS1
- Tln1 (talin 1)
- Tpt1 (tumor protein, translationally-controlled 1)
- Trim33 (tripartite motif-containing 33)
- Tsix (X (inactive)-specific transcript, opposite strand)
- Ugdh (UDP-glucose dehydrogenase)
- Uhrf1 (ubiquitin-like, containing PHD and RING finger domains, 1)
- Usp39 (ubiquitin specific peptidase 39)
- Vcl (vinculin)
- Vps41 (VPS41 HOPS complex subunit)
- Wasl (WASP like actin nucleation promoting factor)
- Wnt3a (WNT family member 3A)
- Zic3 (zinc finger protein of the cerebellum 3)
